Hydatidosis
Homo sapiens, Enrichr library Rare Diseases AutoRIF Gene Lists

Set type: genes associated with a disease
Resource: https://amp.pharm.mssm.edu/geneshot/

Genes (143):
CCK BMP2 PTGS1 PTS FGL2 NPS CD4 CAPS CD69 IL4 MVD CD19 TNN CD1A GAL TLR2 MPI KIT BCR CD34 LAT BAD MBP CASP3 KARS1
ARC GRP C2 MT-CO1 REN CHAT HLA-A TNF MARS1 ERAS GAPDH HLA-DQB1 SMAD2 DAO ABO IL10 MLN CCL17 IL13 BAX CCL2 NOS2 CA2 ZAN TLR4
SMAD7 SHF CD40 HIRA TAP2 CD28 AVIL PIP IL17A CARS1 MSN EGF BID POLE SRI ANXA2 TERT PCNA CRP TANK CCL11 FOXP3 APC C3 MSC
MARCO CD44 HLA-DRB1 CD86 SRL ABR BORA RHO SLN ITCH SAA2 ATG12 EFS HLA-B CAD STRADA SCT MAL ALB TGFB1 HLA-G CD80 POR SAG IL17C
C5 MUSK MPO DR1 CD14 APP GEM MOS EPC1 DPT IL6 RAN CD68 FH APCS CIC SMAD4 AMT HP NONO PAPPA F2 MIP GPI GPT
FST CYP3A4 TPM3 ASL TAP1 GAN NSF NODAL COIL TF CCL22 STAR CHAD FES EGFR AGA AFP CCNB1
